HCC1569
Homo sapiens, Harmonizome dataset Heiser et al., PNAS, 2011 Cell Line Gene Expression Profiles

disease: primary metaplastic carcinoma (Cell Line Ontology, CLO_0003640)

Set type: cell line
Association: gene-cell line associations by differential expression of gene across cell lines
Measurement: gene expression by microarray

High expression (2127):
ADPGK, SLC36A2, RNF175, CPN1, REG1A, SLC38A3, OCA2, ADGRD1, COL9A1, TF, CHI3L1, MUC13, LAIR1, CLRN3, VIL1, GFI1B, FNDC5, FRZB, RGR, MGAT3, MLC1, PTPN1, EYA4, EYA2, PRSS21,
CNDP1, SPON1, ACY3, IL2RA, GABRA5, XKR9, PHF24, PNMA3, SOX10, DMAP1, OR4C6, ADCYAP1R1, HNF4G, ANGPT4, HAAO, USH1C, ACTL8, IL12RB2, NKX2-2, TNFSF13B, WNT11, GAS2, MIA, A2M, S100B,
SHC4, ROPN1, POP4, ACSL6, TMPRSS5, RGMA, DUSP9, RIC3, CXCL10, ROPN1B, MAP3K11, NRTN, RSPO4, MUSTN1, AFF2, TBX5, UGT8, FADS6, VASH2, OXER1, UQCRFS1, NFKBIE, MEF2C, PPP1R1B, CDK2AP1,
LAMC3, GABRQ, DMRT2, CNTFR, CHRNA7, CCNE1, TFR2, RNF212, SRF, FRMD3, GAS7, PAPSS1, FMO4, PPIB, ACTR5, CLCN2, PZP, ZNF746, ZNF521, PNMA6B, RAMP2, RCN2, ATOH1, ZNF777, ZIC1,
ARHGEF11, ICAM1, KRABD3, CYP7B1, NCOA5, IL22RA1, PDIA4, SOX6, CHI3L2, PLOD3, DPM3, DPH2, ZNF608, NUB1, BTBD3, POLR2F, CNDP2, AARS2, AKAP3, DHX35, CUL1, PCSK6, IL10RA, DECR2, KCNQ2,
SFMBT2, STK25, SAP30, ZNF282, TANK, PPP1R14A, PNMA6A, C1GALT1, POLH, ST6GALNAC3, ITM2C, SEMA3G, FCHSD2, GPR45, HOXD9, PNLIPRP2, LPIN3, SCARF2, ARL9, POLR3C, SYS1, TRHDE, B4GALT2, SLC6A4, TBX19,
HYOU1, SMARCD3, NCOA2, NISCH, PCBP4, ZNF335, TP53RK, DCP1A, JMJD4, ZNF343, UBE2C, TMOD2, LSS, TMEM54, TTC22, NID1, FXYD6, EYA3, LRRC8D, ARID5B, SCARB1, THNSL1, ZNF695, CUL7, CGREF1,
IL32, TARBP1, FRS3, MRPS26, DERL3, GPR156, XPO5, HOXD13, TFB2M, CPVL, TMEM177, MESD, PPM1M, GRK3, SNRPB2, GP9, ZNF789, MLF2, ZNF232, COPS7B, POLR1C, TRIM2, MTMR12, TOR3A, SFMBT1,
PDIA5, PCOLCE2, PEX5, RPUSD1, TMEM168, FUT5, GAL, SEPTIN5, ATP6V0B, MRPS11, GPR55, PLEKHF1, KLF11, CSK, RRH, ST6GALNAC6, FOXRED2, BLM, ABCB10, GRB14, POMGNT1, EN1, GALNT11, RSBN1L, SNRPB,
MLF1, ZNF267, RASGRP1, KRTCAP3, ECHDC3, HYAL2, TUB, CRELD1, TAFA3, C1QL4, SMO, AK2, TNFRSF13C, DSN1, EBP, H2AC21, ICAM5, NDUFB2, IFRD1, TAF6L, POLR3H, BUD23, FZD5, OBSCN, NSDHL,
SLFNL1, MAD2L1BP, CATSPER2P1, HTR6, CCDC74A, TM2D3, LEAP2, EDN3, ARMC10, PPP2R5D, FBXO22, IGSF10, INGX, SELE, CYP2C8, SDC3, TMEM120A, SULT4A1, C1S, NCLN, DYNC1I1, PILRB, SPHK1, RASL10B, DKKL1,
PTGIS, BAIAP2L2, MRPS14, STAG1, HEATR1, PWP2, POGLUT3, TJAP1, SLC49A4, SLC27A6, CPT2, OR2T6, RAPGEF4, ZFHX4, KIRREL2, NT5DC2, PRKCQ, SLC4A3, ANKZF1, COQ2, TMED3, OGFRL1, NFASC, NEFH, ART3,
HPGD, FABP7, PI15, SEPTIN4, F5, GRID1, ADGRA2, TRAF3IP3, KCNH8, CNTNAP1, POLR3F, B3GAT2, MYH11, HYLS1, TSPO, LRRC61, CHST6, NPNT, EBF3, ORM1, CCDC14, PCDHB5, LHFPL4, RFT1, EPHB3,
ZNF451, RNASET2, NIT2, MRPS15, SOS1, ACAT2, ADARB1, SLC19A1, RCE1, PTCD1, ENTPD6, PGGHG, PRIM2, BRD1, PLOD1, MIF, ACAT1, SIRPA, TTYH1, GTF3C2, MRPL14, XPR1, TAFA5, KLF9, FMO6P,
SESTD1, ASPNAT, RPN2, BAP1, CKS1B, POP7, RPUSD4, TECTA, CD302, MRPS12, SFT2D2, LONRF1, MGAT5, AGMAT, BPNT1, TMEM74, MOGAT1, LDLRAD3, ARHGEF9, PRELID3A, MCAM, MAPK12, CCDC28B, MECR, AADAT,
SEMA6C, SYT2, SACK1D, HSD11B1, AP3B2, NPW, PUS7, RNASE2, TMEM121, CHEK2, PPIH, TRABD, TXN2, ANKRD54, SLC4A2, MCM2, CALML4, LHX2, PRSS12, FKBP11, CCNQ, IPO13, CAMKV, ENG, ZNF462,
CDCA8, CCDC74B, ZNF337, MRPL2, TMEM98, LRP6, RNF180, SDHD, NEK4, GABRB3, YTHDF2, LTBR, APBA1, GPR35, SH3GL3, ARPC1A, HDAC1, NFYA, DDX51, GAS1, STK38L, CNP, PEBP1, WDR90, OR5B17,
FAM89A, ZNF692, OTUD3, MYO9A, NXT1, CNKSR3, BAZ1B, MATN1, LBR, HCK, ITPA, PUF60, HDGF, KIF1C, NUP133, GGH, CCDC77, MPZL1, CXCL12, MORC2, PLCG1, ANKRD6, TOMM22, COL9A3, CHTF18,
PODXL2, RRBP1, ATG9B, ABCB4, GRHPR, CTNNBL1, MCCC1, ST3GAL6, RPS6KC1, SLC33A2, TAF5L, HYAL3, RRP9, TNFRSF18, KLHDC8A, CENPM, KCNJ4, RAC3, TBX20, MRPS33, SLC6A10P, P2RY11, ABCF2, PLCL2, THBS2,
STIL, CCS, SLC37A4, FXN, PRPSAP1, ADAM11, TXNRD3, WFDC2, RYK, ZFYVE9, ZIC4, SNX5, THBS4, LGALS13, AGBL5, SYN2, ABCB8, ZC3HAV1L, QRICH2, CAD, H3C14, UNC45A, TAS2R16, POLA2, NEURL2,
TMEM9, EPHX2, OAF, B3GALNT2, MTCH1, DOCK4, FUT3, ERFE, USP51, MAGEB4, CLN6, MRPL15, LIN9, PCDHB3, RDH8, SOSTDC1, OR51T1, LRRC3, GSTT2, PPIL1, UXS1, CALB2, IKBKE, BTG3, PTMS,
PPM1F, NR1H3, ENPP3, FGFR2, ACTN2, C4BPA, DEPDC5, CA8, RPL39L, DDN, PTGR3, RRP1, CHAF1B, GET1, OGFOD2, PECR, SNUPN, AMIGO1, NHSL1, OR7E125P, BCL11A, DTD1, SCMH1, PRKDC, LYSMD2,
CCL5, HOMER1, CDO1, NEB, ZFP42, SCN1A, LRRC17, CDH19, SLC26A7, CP, CTHRC1, KALRN, FCGR2A, BARX1, SLCO5A1, SRXN1, SNX17, HDHD5, RCAN1, GLB1L, ZNF596, ADGRG2, CSE1L, ZNF212, LRP5,
TBX15, SFRP4, ORM2, TMEM70, ADCY3, NES, FKRP, HIRA, ADCY7, CBY1, LZTR1, MPV17, WDR4, MRPL11, HPDL, MCM4, ANGEL2, XKR5, SLC6A8, RHOJ, LRP8, DIPK1B, TENT5D, TUT1, TAF4B,
ST6GAL2, TSNARE1, SH3PXD2A, PRTFDC1, CRELD2, GCDH, ORAI1, CENPL, GPR155, CHST4, PANX2, CDS2, MAN1B1, NFKBIB, NOL12, F12, VKORC1L1, MRPS18A, H2BC6, SELL, KAT14, PFDN2, ZDHHC18, DTX1, EPB41,
PTK7, CR2, GBP5, CYP3A7, TMEM101, AP3M2, STAC2, ACTR3B, LSM10, OLIG2, RPS6KA3, EIF2B4, NUP54, RPIA, NCAPD3, MAGOH, RAD54L, TEX264, RARB, HSF1, IDH3B, KPNA6, UBE3C, NAGPA, ANKS6,
EFNA2, TOMM34, TOR1AIP1, MRPL47, ZFTRAF1, TGIF2, DHCR7, SCAMP3, MTNR1A, EBF4, BLID, NRSN2, DLX6, HS6ST2, NCDN, GNG4, CYB5R3, BOK, CIDEB, PAQR8, TCIRG1, ANGPTL6, CDK5, NFRKB, PKIG,
MIX23, MEOX1, ALDH1B1, CHCHD3, GPAT4, MC4R, TRAPPC3, RIDA, DEFB115, IRAK3, PPFIA4, VGLL4, SRPX, USP46, NDUFAB1, ZNF384, UBQLN4, NEK1, B4GALT3, SCYL1, MRPL51, SSBP3, LIMK1, TP53I13, GFM1,
TEAD2, AGK, CTSA, UQCRH, SNRPD3, SACK1F, ADAM21, FAM90A1, ADAMTS4, MRAS, GLS, POP1, HSP90AB1, LUC7L2, MCOLN2, CSNK2A1, GLO1, LRRC18, SF3B5, OR8B8, TIMM13, TIGD2, USP24, SHROOM1, IFNW1,
SETD4, ADGRB1, ZSWIM1, RPN1, SLC29A1, MMACHC, FAM53C, CHODL, SEMA3B, FIS1, CAPS, LACTB2, SQLE, NDUFA9, SCG3, ACVR2A, ATN1, OPLAH, HSPBAP1, CCL4, MED12, ELK1, CDK10, STRN4, FAM78B,
TSEN2, TTYH2, ZNF670, RPP25, XRCC2, B3GAT3, CCNL1, PLPP2, EPB41L2, NANP, COMMD4, RELT, HEXA, SEMA4F, RPUSD3, LY6E, NEK6, FES, DNTTIP1, TRIT1, SORBS1, ELK4, EMID1, QSOX2, PREB,
BYSL, TBL2, CADM1, ABCA1, YWHAG, RHBDL1, PMPCA, ZMYM1, GDF9, PNMA2, CHRM1, SOX8, TMT1B, RELL2, WT1, EDC3, TMEM68, ERCC6L, RASSF4, POLRMT, OR10A6, TGS1, VIT, NFYC, RECQL4,
ZDHHC8, RNASEH2C, TPR, DGKE, MUC15, ACBD5, PHF5A, ZCCHC17, SEM1, SERINC3, CILP2, PRCC, UBOX5, HMBS, COL27A1, INCENP, TPM2, PDIA6, TRAF2, GABBR2, TRIM65, HAPLN3, RCCD1, CARM1, SPCS1,
L3MBTL4, CD180, BRSK2, PDHA1, KRTCAP2, RTP4, NAT10, FDPS, CD8A, HGSNAT, ALX4, FOXM1, MEPCE, PTGES2, OR10H5, RAB3IL1, FAHD2A, CLPS, LMAN2L, ZBED4, ASPHD1, PIGP, GNAI2, ACAA1, SUMO3,
L3MBTL2, ALDOC, PRPF38A, IL18R1, TMED1, VKORC1, ELMO2, POPDC3, CHIA, C3, TMCO6, RFC2, OR2T33, DSCR9, TWF2, CDC25C, POLR2J, BUD13, SORD, ACTL6A, NIPSNAP3B, SCP2, SLC19A3, PDLIM5, IRX4,
ARHGEF19, ASL, FRMD4A, UBE2Q1, ZHX3, TP53BP2, SLC25A25, HPR, WDR91, KIAA1586, RTN4R, REEP4, ALG9, CEBPB, PRMT2, ORAI2, ATP1A3, SLC26A10P, LRFN4, NPY2R, TUBA8, AAMP, CDCA7, SFT2D1, MRM3,
POR, CCDC3, CC2D1B, TMEM176A, DDX11, SLC16A10, HGD, TAL1, GCAT, TMEM39B, PRR7, TPI1, RCC1L, GPX7, OR5T2, ABCC10, MRPL21, STT3A, FBXO24, KCNIP3, SCAMP5, CALHM6, RNF2, H2AC20, CACNG2,
SLC35D2, RNF215, GOLIM4, LZTS2, VCAM1, TBXA2R, ERO1B, THYN1, MAML2, CRMP1, TXLNA, MANEAL, FKBP9, NDUFS5, AGT, PEX26, MRPL55, TMEM176B, NRF1, HNF1A, ATR, CYC1, RCC1, TRUB2, RAB2A,
ZNF639, BPNT2, DLX4, PRAME, DDTL, TTLL12, ADGRG6, NUP205, DVL2, GRIA2, KCTD17, PCDHB2, HDAC5, PARVB, SH3BP1, FPGS, TPCN2, YY1AP1, ST13, SLC2A6, CBS, GNAT2, TIMM8A, ZSCAN20, BBS5,
CHCHD4, WNT3, UBE2V1, CHCHD6, TCF20, HMGB2, DCAF1, PSMB2, GTF2I, KRT23, OPRD1, TTC21B, FBXL4, INSL3, BOC, ZNF318, POMC, SH2B2, UBE2E2, TLX1, GPR63, BOLA3, SOAT1, SLC41A1, RAD51AP1,
ZNF276, OR2A7, KLC4, STARD7, SLC29A4, TMEM39A, TCF15, BCL7B, RRN3, PGBD2, ROBO3, LSM4, FBP2, CHDH, DDT, SLC35B2, ARIH1, LMNB2, ALG1, FADS1, LRRC4B, PDZD4, PHKA2, PAFAH1B2, SNAPC4,
TMEM97, INTS7, ADCK2, POFUT2, BRAF, SOX5, PTX3, CLNS1A, TMEM123, DLD, FASTK, SVOPL, SNX22, PDE4B, CIB2, FABP3, IFT38, KIF26A, HSD17B10, PARP16, KCNK5, ACAD9, UBAC1, VHLL, NEK2,
HEMK2, RASSF2, DUS3L, CRISPLD1, TPST2, CALR, MAP4K2, ZC3H12A, FADS2, GNPDA1, MKLN1, ZNF618, RGS13, GAL3ST4, PES1, TBC1D1, NLGN2, DAP3, ATP5PO, DPM2, RNPS1, DARS2, ZNF275, SGO1, GNAZ,
PRDX4, LYPLA1, SLC26A2, RPP40, PDSS1, DGAT2, STXBP6, FOLH1, UGP2, SCHIP1, XRN2, OXNAD1, TNFAIP8, TRPV4, TRPA1, YBX2, SRPRA, BDP1, H1-0, BDH2, FAM50A, POLDIP3, UMPS, BOP1, WNK4,
CCND3, FUT6, EFEMP2, GABRG3, SEPTIN3, IFITM1, GPC3, CLPP, MND1, ZBTB44, PCNX3, FOXF1, EYA1, EIF3I, NCAPD2, ZNF513, ST8SIA1, STK35, CAPN10, POM121, ZNF592, CPSF4, ITGA2B, NUF2, UCKL1,
GLT8D1, YRDC, APBA3, USP13, PIK3CB, CBR1, ST3GAL4, ITGB8, EBF1, CXCL9, IGSF8, DNM1, ATP11C, ITGA9, FBXO41, NUDT16, B4GALNT4, SRC, ZNF532, PRCP, STK33, ZC3HC1, THOC5, POLB, GALP,
SLC2A4, HSPA5, LRP4, PMP22, ATG9A, PHB2, CHD7, AKT3, CHST12, RASL12, SEMA7A, GAS2L1, BRPF1, DNAJB11, NDUFB5, LARP6, SPATA1, TM2D2, COX5B, CDC42EP1, ATP10A, NENF, TNFRSF1A, CRABP1, CRLS1,
MUC5B, UHMK1, RGS9, DCPS, KRTAP21-1, PGC, FOXF2, SLC3A1, FNDC4, KRTAP11-1, LCE2D, ZNF77, PTDSS1, FOXC1, RHOQ, BAG2, TAF8, MAGEE1, PDE6B, GIPC3, DDX27, NRBP2, MEF2A, CTSF, PPY2P,
ACBD6, USP21, FASTKD2, GABBR1, HPS5, OR4F6, FANCD2, CSF1, RAB43, UBL7, MTFMT, TNFAIP6, MRPS9, LAGE3, POLR3G, CHRFAM7A, OAS2, CA2, SLC37A3, NFE2L3, DPYSL4, NDUFA6, HERC5, SCN5A, SNX21,
UROS, SNAI2, APOO, RBL1, GATA4, TMIGD1, FBXO2, TBX1, KIRREL1, ZNF174, MARCHF3, SMG7, EFHC2, PSMA7, CD164L2, DUSP2, GNB4, RB1CC1, RBBP9, PCDHB14, OR6A2, TRAP1, TFDP2, FCER1G, OR2A25,
LRP12, CSNK1E, TMEM186, UBL4A, NSL1, CDKAL1, GEMIN5, GBA1, FOXRED1, PTCD2, ARHGAP45, NMB, AKAP1, ACTR6, MICAL1, SYT3, UROD, TEX261, MAT1A, POLR1E, PCBP3, NTAN1, LRFN1, XKR8, VWCE,
LRRC8C, HOXB13, HAGHL, TRPM6, BRD8, SLCO4A1, DNAJB6, MAP1LC3A, TMEM52, GANAB, HIPK2, COX5A, TIMM17A, NDRG3, LAMB1, CCR6, CDX2, SBF1, SLC39A4, MBNL2, BCR, PCDHB15, CNOT9, SNRPA1, UBE2G2,
MPPED2, TOE1, SPAG11A, LCE1A, PNPLA3, CCDC15, RBM28, MX1, FSD1, CPE, BAG4, TRMU, DNAH14, LAS1L, TSC22D4, SMYD3, MDH2, CWF19L2, DIRAS1, OR5J2, ZNF783, M6PR, JPH1, PLCG2, CITED4,
PJVK, DNAH10, NUDT8, PCYT2, CCN2, CENPF, TAPBPL, LGALS2, FNDC8, RNF8, GIMAP2, CDKN2C, SLC5A6, IL22RA2, LARGE2, DHX9, HSP90AB2P, EHBP1L1, BTBD1, EDEM2, RPL7L1, ST8SIA5, GPSM1, EPHB1, RAB8A,
ERGIC3, TLN2, GINS4, DLAT, ZYG11B, MRPL16, CENPI, MAP2K6, DPY19L2P2, MYBPC1, CYP51A1, FUT4, ATP5MG, SOD2, WTAP, IMPA2, UBE2T, GGA2, KTI12, DMRT3, HSPE1, LHFPL3, ARFGEF2, NAPB, ICAM3,
NT5M, SLC60A1, FTMT, ESF1, MED30, BCL7C, GZF1, ADGRA3, GALNT13, NINJ2, OTULINL, NRN1L, YIF1A, USP49, CACYBP, USP5, WNT10B, IL12A, MANEA, PDE8A, SCLY, FASTKD5, PDE3B, SEC61A1, TM9SF4,
TSPAN33, GGA1, PLXNB3, DBI, SERPINH1, TMEM42, SLC12A9, COL6A1, CCL27, SMG5, TMCO4, FBXL6, HDHD3, AQP11, AHCTF1, PCNT, ACTR8, EFNA1, CASP2, TMUB1, RPL32P3, SESN3, SLC1A5, SECTM1, ACAD8,
FBXO9, BSDC1, DNAJB2, ANKRD31, MTR, CACNB1, PUM1, CDKN2A, POFUT1, RALGDS, PDK1, ACTG2, OR1L4, COP1, ZNF775, PEX3, ING5, PCDHB10, LHX6, RASGEF1B, COBLL1, TOP1, CHST10, ETNK1, AMD1,
ATP2B4, ZNF22, PIGY, MTDH, OR4F17, FAHD2B, MTFR1, COX17, IFT56, ADAMTS10, PHF3, ARMC1, JAGN1, PROKR2, TMEM158, SOD1, CCL24, NHEJ1, PTPRA, SCO1, UBE2W, VANGL2, SMPD4, DUSP12, IAH1,
MX2, TFAP4, GSC, FANCB, MAP6, OR2W5, MYL9, IFI44L, ZNF18, ZNF7, RDX, SLC35H1, INSIG1, PPCDC, PTP4A3, EPC2, PIM2, FLAD1, PCGF1, CHEK1, AP1S1, PIGU, QKI, PSMD1, GNL2,
NPTN, LILRB1, IGLV2-8, KCNQ5, CD248, GPX4, SLC16A4, CTSW, OGG1, HAMP, NR2F2, NFATC1, CSF3R, DPF2, DOC2A, LGTN, USF3, CEP164, DPP7, TASP1, H1-4, NR2E1, WNT8B, ADAMTS13, MRPL50,
OR4B1, IMPDH1, CDC5L, VGF, SLC4A11, PARP6, CDCA3, LAX1, STON1, QTRT2, TNS1, LRPPRC, ERCC3, PPBP, HTR3A, SLC36A4, DEFB126, CNN1, THUMPD3, KCTD14, NDUFS7, NFIX, SPATA2, RAD54B, NR1H4,
ELOC, RASD2, ZNF597, ZNHIT1, GNL3L, MYBBP1A, PMVK, GPRC5B, PTTG1, PEX11B, TSPAN3, ZYG11A, ZNF500, TDH, TLR2, TBCE, NFIL3, LTV1, FRMD8, ADAM9, TMPRSS13, PCNA, ABHD10, TM4SF1, ZNF669,
SH2D2A, TRPC4AP, HMGCS1, NDUFB3, CCL3, OR51G1, DEPDC7, ASPM, HYI, BGN, FAM27C, UPRT, MAP2K7, B3GNT7, LSM6, GP1BA, POLR2E, UCHL5, CYP26B1, ATP5MF, ZNF133, PRKCSH, CDC73, WDR12, NDUFA1,
SPACA5B, SNRPE, COL6A2, MAGEF1, DPYSL3, WDR81, SIRT2, RBPMS2, CCT7, OR2J2, PIK3R4, HIC2, RAB37, TIGD1, CPNE7, ZC3HAV1, KIF14, STX6, RFK, PTPRD, ZNF3, RTKN, FNDC3B, YBX1, NCOA6,
SPINK7, KRTAP4-12, RINT1, FAM90A25P, BAIAP2L1, DFFB, AHCY, ST6GALNAC5, LAYN, APP, SPIN2A, ALG12, HASPIN, SF3A3, OR5E1P, CEP250, ITGB2, SH2D4B, SLC35A2, ARF1, FOXJ3, SHC1, COX10, MRPL46, PTCH2,
CNOT4, ADH5, HDAC10, MRPL13, SLC25A1, PPIE, VENTXP7, ENTHD1, NUP88, PCYOX1L, TRIM17, RFLNB, SLC12A7, ABCC4, CYP27A1, ZNF148, CSPP1, ZNF157, DNAJC8, ZNF707, RBM14, COX8A, INSL4, HSPB7, AEBP2,
SNX12, CDK5RAP1, ABHD14A, B3GNT4, ZNF516, RNF144A, EI24, GAA, SMYD2, XYLB, CDC42EP4, PBX3, IQCC, TOMM40L, RBM15, TMEM126B, SLC25A17, NFS1, RPL26L1, AMPD2, SCAND1, TMEM60, SREBF2, HACD1, ABCF3,
FAM3A, AK7, KLHL15, TBC1D4, FAF1, RBM20, NAXE, SCO2, CLCN4, RAB13, CCNY, INTS6L, UPF1, KCNC4, VWF, ZW10, KBTBD11, COL28A1, SPR, ALKBH4, GALNT2, LCN2, FCRL2, VDAC3, CALU,
KRTAP12-4, ITFG2, SIPA1L2, TBL3, OR10T2, GLOD4, ITIH4, MAP2K2, ARMC5, SSR2, SLC30A1, LGALS4, SEMA6A, FKBP4, HABP4, AGTPBP1, TTC7B, GRM2, TMEM169, KBTBD6, PDE7A, NARS2, OTOA, PRC1, ETV6,
NDUFB8, FKBP1A, HSPD1, AMH, RHEB, OR52I2, PPM1J, PYCR3, HSP90B2P, MRPL3, MAPKAPK5, KCNS1, MEX3B, EXO1, SDAD1, LMBR1, DPY19L2, ALDH7A1, HMGN1, FAM47A, ROS1, GPHRB, UBE2R2, TMED9, CYB5R2,
KIF21B, EGFL7, DGCR2, LRRC58, ZKSCAN5, PVRIG, MTMR8, HCRTR2, RNF186, CDC40, CHMP1A, THAP1, CDON, NPHP3, GRSF1, SHANK3, OR10H4, PRKD3, C1QTNF5, MRM1, ETS1, GTF2E1, LRRK1, RABEPK, IL27RA,
FCGR3A, MRPL37, TTC13, ATPAF1, ZNF202, ZNF668, DKC1, DEFB103A, TBC1D25, ITGB1BP2, AADACL4, LCN10, CYB5D1, ANP32A, NXT2, DECR1, TMEM47, DEPDC1B, PAXIP1, TMEM140, EXTL1, FAM76B, RNF26, PDAP1, HSF2BP,
TIMM22, TBL1XR1, HDAC6, ZNF684, CDK5R1, SPRY3, DHX8, CCDC134, LYN, C1QBP, SH3BP5L, CBFA2T2, MSX1, ATG3, RANBP1, TCEA3, PIMREG, HES6, CCT8, SNAP91, EIF4H, ATXN7L1, PI16, FBXL12, GTSE1,
NUCLEOLIN, TRIM60, MITD1, CLPB, FAM86B1, DNPEP, GPR151, TSLIG1, ANKRD13C-DT, GPR31, NR2C2, SLC35B4, KCNG3, SNN, NDUFS2, KHDC4, EPHB4, PODNL1, TRAF5, ATRN, IFITM3, LYRM7, HLX, SLC5A2, LAMP3,
DHX29, RECK, LIMK2, CWC15, IGLV3-25, P4HA3, NDUFS3, SNAPC2, CDC26, CDC20, CYB561D2, SDCCAG8, DPH1, ISG20L2, NSUN4, RAD18, RBM34, ABCB6, RDH10, NOSIP, SMURF1, PTPRF, DCP1B, STAU1, ZNF496,
GLA, ADPRH, VPS16, THAP4, GPR78, ZMYM6, CYP2U1, IRAK1, IFT172, TLL2, YIPF2, PDZRN3, RBM4B, PRRG1, URB1, LLGL1, ANKRD17, TRAPPC5, TUBGCP6, NPAT, PSMC2, CCT3, GPKOW, B4GALNT1, ATP6V1F,
SLC2A4RG, NLN, SOX12, LYNX1, LOH12CR2, OR2Y1, ALG3, SMAD9, BEX3, ADSL, LILRA4, ZNF514, TNFRSF6B, HLA-F, CTRL, SAMHD1, H2BC11, IFRD2, VWA1, FAM89B, ACLY, NUDT9, HSPA9, DEFB124, RCN1,
SMOX, CYP3A43, HS2ST1, OR2M1P, CLK3, TOR1AIP2, ING4, PML, LRTM1, ZNF398, IGLV7-46, SLC38A5, POLR3K, PPARGC1B, RAB27A, RFX5, CCDC121, ARL6IP1, ZNF286A, RABL2A, NIPSNAP1, PSMA4, NSFL1C, NASP, CCNB2,
HAX1, NLGN3, MRPL48, DUSP28, MBTPS2, GRAMD2B, PELI3, PHACTR4, PSRC1, BCL9, RRP1B, DDHD2, RFPL2, TSHZ1, ARMCX6, REXO2, ZNF326, FBXW5, PBK, RUVBL1, EEIG1, DTX4, ABCC1, TCTN3, SLC25A12,
E2F1, CCNB1, LY86, SKIC8, TMC1, DYNC2I1, SSU72, PHETA2, LDHB, IGKV1D-42, HSP90B1, BST2, OSMR, YTHDC2, PLXNB1, INVS, ALKBH7, TUSC2, TTTY6B, FAM3C, ECHDC2, ETV3, WDR27, GDAP1, UTP6,
SLC25A23, POMZP3, PTGDS, RNF187, NKD2, PIF1, MGRN1, DMP1, RNASE11, ADGRL1, VLDLR, BLMH, STOML1, HUWE1, ZNF696, ARHGEF5, VPS33B, HRC, EPDR1, RBBP4, SERPIND1, COPS6, ADPRS, MEN1, EMG1,
SURF6, PPP2R3A, STAG2, WASF3, GSTM4, PSMD11, GPLD1, THUMPD2, GPR146, NAALADL2, ADA, VTCN1, TTC9C, KLHL12, PBRM1, EP400P1, NIF3L1, CSN1S1, MDK, MSTO1, BRSK1, MAF1, ACOT8, DSG4, RFX3,
GATA6, G0S2, STOML2, ADAT2, SLC25A40, CRTC2, NMT2, CCDC138, ZNRD2, DHX33, NCSTN, VPS37D, NDE1, KCNG1, TOR1A, SPATA6, USF1, IL17RB, E2F5, ZNF425, OR5K4, RHOT2, ZNF358, GMPS, GRAP,
MORF4, ATP6V1H, C1RL, TNPO2, NDUFA10, KRT25, NFKB1, ADAM17, HSPA8, SCLT1, RANBP3, PAQR6, RNF130, LAMC1, LPGAT1, XPO6, SLC23A2, HAND1, TAAR2, DUSP23, SEC11A, PPCS, ENTR1, UGT2A3, MSN,
PYGL, HOOK3

Low expression (1011):
SLC15A4, MLH1, EPM2AIP1, EID1, PDS5B, CCND1, SEMA3C, TRAPPC6B, ATF7, TSC22D1, ZFHX3, ALCAM, WDR20, KLHL28, TRIM59, TAS2R7, BTBD7, RNF41, IVD, ZNF619, HEXIM1, TRIP11, FOSL2, FHOD1, ZBTB25,
SLC9A7, ZNF410, BCAR3, RNMT, ZNF559, SLC25A30, AMIGO2, LRP10, SETD7, DCTN2, ZNF266, KITLG, LIMA1, OR1S2, ERO1A, ELF1, PROX1, STK38, UCP1, DNAJB1, VEZT, EHD4, PIP4P1, RAB21, ZBED5,
ROCK1, MVP, FLT3, PICK1, SRP54, CASP7, TPBG, MFAP1, TAF7, OR8H2, ZBTB1, AHR, SGMS1, KRT80, ITGA3, COG3, MNAT1, SNX19, HSPA2, ACOT9, ZNF256, ATXN1, GTF2A1, CDC42BPB, PSEN1,
VPS26A, SOCS4, TUFT1, RAB27B, SKIL, TINF2, OR6K2, EEA1, PNPLA4, SYNJ2BP, PDE1A, H2BC15, PALS1, UBL3, GPRC5A, SPTLC2, TMCO1, TEX9, SMAP1, GMPR2, ZNF184, TM9SF1, OSBPL10, TMEM108, ARRDC3,
ALKBH3, AP3M1, ATP6V1D, MAL2, TGIF1, ZC3H7A, DCTN3, LTA4H, NUMB, FBXL5, GNPNAT1, ACBD4, FAM111A, RANGRF, DICER1, ODF1, RNF182, PSME1, SLC38A2, PRKAG1, MAP3K13, THSD4, FYTTD1, DLG5, IL13RA2,
PDCD6IP, MARK3, MTIF3, ANXA7, RSPRY1, TMEM31, SPRED2, FOXP1, AZI2, FYCO1, SPRY1, LDLRAP1, HECTD1, SLC46A3, STARD3, SYNE2, ZNF224, THTPA, EXOC6, ATP6V0D1, DYNC1H1, NHLRC1, AHNAK, HTR7, PPM1A,
SNAP23, CRBN, ACTR10, H2BC14, PPP2R2D, DNAH5, ID1, TMPRSS11F, OR10G2, OR2G3, GIPC1, LGR4, ZNF484, DAAM1, C8A, SRGAP1, H1-9P, TDG, MCL1, OR13C8, SOS2, NEK9, LEPR, FPR1, SCAF1,
SLC39A9, PITPNC1, TRIM8, ATE1, OR7A5, ATP2B1, ADGRG1, KIAA0513, YEATS4, CNOT2, TTBK2, HERPUD1, PRDM4, SLC20A1, ZMIZ1, ESCO1, RAPH1, ZNF175, ZSCAN29, CYP1B1, HERC4, MOAP1, GIT2, ZHX2, MTUS1,
SERAC1, USP44, WHR1, SLC25A21, OR52N2, LRRN3, MARS1, RANBP9, PRKACG, KBTBD3, LRRC39, RNF168, ANKRD13A, RTL9, CHURC1, JMJD1C, NOTCH3, DUSP5, PNPLA2, PAWR, LGALS8, PSENEN, HIGD1B, TMTC3, MYO9B,
BTBD10, SAMD12, USP54, KCTD20, ATP1B1, RBMS2, ZNF223, WDR89, PRKCH, BAG3, ZNF662, FKBP3, SLC9D1, CCNK, ADK, CSTL1, ERCC1, DLG1, HSP90AA1, APOL2, KCNK1, UGCG, GLUD1, ABHD4, LNX2,
MR1, TSPAN1, CAPNS1, SRP14, BCL2L10, RXFP2, YY1, EML5, PARP11, USP53, PCYT1A, BCL2L1, OPA1, SH3BGRL2, TEKT1, ID3, SLC1A4, PDCD1LG2, CAST, ALKBH1, RFX2, SERPING1, SSBP2, MON1B, TFDP3,
EIF1B, POU4F3, PRICKLE2, ABHD8, HEATR5A, TMOD3, GNA14, CD24, CD200R1, SPEF2, KRTAP19-3, KTN1, SUPT5H, GCH1, ZNF747, GPR15, SEL1L, DALRD3, FGF11, DHX32, GLUD2, ZNF219, SHOC2, NRP1, RAB3D,
SHB, TDRD9, TJP1, ZNF19, RAB2B, ZNF334, S100A16, NXPH3, MYO5C, CREG2, CHCHD5, HIF1A, AGTR2, TTC8, APBB2, VPS29, RHOA, IZUMO1, ARL6IP5, PLS1, AIFM2, TEC, FOXN1, KLF17, TUBA4A,
SP6, HES1, GOLPH3L, CAMK2N1, RAB3B, GOLGA5, GCNT3, OR8D1, FANK1, ZNF599, TMSB4X, DNAJC1, PMCH, MYL1, NUDT13, TNFRSF11B, IER5L, TNKS2, FRMD6, TNFAIP1, HOOK1, SCYL2, SLC2A1, DNAJC17, CFHR2,
MON2, RUBCN, THBS1, SH3RF2, EIF4E3, ZDHHC3, TMEM87B, SAV1, AGXT2, PHLDA2, ACIN1, RRAS, RERE, GLRB, ANKRD1, TXNDC8, TFAP2A, APRT, ZNF433, ARL14, KLC1, WARS1, PPP3CA, SERPINB8, DYNC2LI1,
ENC1, ADGRE1, SFN, KCNA5, MAFA, SYT9, STAT6, STAMBPL1, AGR3, KCNS3, COG6, MT4, SLC27A2, GHSR, CCNDBP1, PTGIR, CCDC6, SENP1, S100A10, WDR25, OR1L3, DDX53, RGSL1, BCAT2, MLPH,
ZNF143, TRIO, UTRN, CASP10, FSHB, PCK2, AFTPH, NHLRC2, KLF4, PCGF2, ATP6V0D2, ZNF699, SPINT3, ZNF580, ZFYVE1, WDR88, OR5T1, SEMA3F, CPEB3, TMEM62, MXRA5, CCDC110, SLCO1B1, GLYAT, PTK2B,
SLC7A9, ATG2B, SHTN1, OGDH, INSL5, TP53, ATXN3, PARP8, TPK1, HSPB2, KLHDC2, SANBR, MICAL2, XKRX, PLAAT2, NR2E3, HTN3, CLU, DAZAP2, B3GNT2, LRGUK, NR1H2, TAFA2, TPP2, TGM1,
DDX23, MIF4GD, CHMP2A, PARP15, USP9Y, CCL25, AKAP11, GMFB, IQUB, MRFAP1, TACSTD2, GPHA2, HK1, RTN3, LCN9, MKNK2, SPRY2, SLC35F5, TGM6, CSRP1, DNAJC6, BAX, OR52K1, MRGPRF, ITPKC,
ABCD4, RASEF, SERPINA9, OR51I1, RPL36AL, HSD17B2, CD14, JARID2, WDR53, IVL, SRGN, RPL28, PURB, OSBPL7, UBR1, OR8D2, ZNF615, MAML3, LENG1, NEFM, RAG1, KIFBP, SCN1B, IFNA8, GRIK2,
DDHD1, DNAI3, CAPSL, NTS, CELSR1, KCTD1, OR56B4, PKN3, SIGIRR, SLC1A6, ZBTB7A, CASP5, R3HDM2, ESAM, MYO3A, IGHM, GAN, FRMD4B, EIF5, TBC1D2, FGL2, KCNJ11, FUZ, CCDC83, OR2A12,
ZNF552, DAGLB, PPP1R2C, ENO2, OR7C1, AIM2, VEGFC, TAAR6, DUSP10, ZNF302, NLRP14, ZNF83, KRT75, DEPDC4, CD82, RERG, GIMAP7, LRRC15, TRNT1, OXA1L, SETD3, STEAP4, MMAB, PTHLH, GMPR,
DNAJA2, MMP13, ITGB4, RILP, ID4, ZNF606, VPS13C, CD4, FGF12, DAD1, KIR3DX1, SCNN1A, FBXL18, KCNJ8, DKK4, TSPAN5, IGLV1-51, NHS, OR52E8, STON2, KRT18, NEDD1, FAM120AOS, ACP2, BCAS4,
IKZF2, TNFAIP2, RIPK1, NIPA2, USP15, SGCD, ICMT, WDR54, GK2, ADIPOQ, CUZD1, SCML4, CD320, FRMPD1, PARP2, AP4S1, OR7G3, FBXL8, ZNF333, ARF6, BDKRB1, ARFIP2, DGKA, MXD1, TCP11L2,
TERF2IP, APOL1, CKB, CTDSP2, BAZ1A, TCEAL7, ANXA11, GIPR, IL36R, KLHDC4, TES, FABP6, PRR15, ZSCAN4, NIPBL, NANS, AP1M1, TCF12, SPECC1, MS4A12, CADPS, WNT7B, TEAD1, SYT17, NTN4,
SPATA7, NSMCE1, OR6K6, IGBP1, ZDHHC7, MDM2, TENT5B, KCTD6, PPP1R13L, OR52R1, SLAIN2, SCIN, CHD9, PXDN, PKD1L3, AKAP5, DMPK, ETHE1, CTNND1, USP3, MGAT2, BIK, LCA5, CPA6, EIF4G2,
DYNLT5, DNAJC12, IRAK4, IFT52, ZNF501, POLR1H, RAB3IP, SPINT4, RNF39, TAS2R41, PPP4R3A, DNHD1, TEP1, MGAT4A, NR4A2, MAP4K5, LRRFIP1, OR6C6, RAG2, MAPK13, CKM, HERPUD2, FRYL, SLC31A2, SH3GL2,
PLCXD2, SLCO3A1, WASF2, DUSP1, POLL, NECTIN4, LSG1, SEPTIN12, GUCY1A2, SLC38A4, ANKRD22, THAP2, RPGRIP1, SUSD2, FETUB, SUSD6, OR10G9, ICA1L, SERPINB6, DNAH7, NCBP2L, CES3, BRS3, APOL3, ST18,
SIX3, GALR2, GKAP1, STK17B, TACR3, PLAUR, FCSK, NAT1, CSTF2T, ITGB6, EMX2, OR4N5, PIGH, CTDSP1, OR1B1, ADGRG3, MS4A7, SORT1, KLF13, MAMDC2, MGLL, MAK, CASP8, MAP2, AFAP1L2,
MED29, HSD17B8, TSPAN31, SP1, EXOC3, ME3, RAB11A, POSTN, CYFIP1, FGD6, ALDH3A1, SLC25A18, MYPN, TBC1D7, CADPS2, CYYR1, GPD1L, KRTAP15-1, OLIG3, PKN1, ST3GAL5, SAMD8, PRKAR1A, COLQ, NOL7,
ALOX5, DUSP6, ZNF41, OR10X1, ANKRD12, HTR4, RALGPS2, FBXO3, FEM1B, CHAC2, SLC25A24, TRIM34, MST1R, ADAM18, BTN1A1, KRTAP6-1, ACTRT1, OR52M1, CA12, SCFD1, CCL17, PLCD4, FGL1, FGA, IL1B,
SPRYD3, TCEAL1, RND1, FRMD5, GRAMD1C, TRPM4, MTMR11, KRR1, PRKG1, FOXA1, VASP, COG8, DST, RETREG1, FMOD, VDR, TFAM, DMAC2L, CDK5R2, LONP2, COLEC12, TOM1L1, NEDD4, LMBRD2, FIG4,
AMFR, ZNF446, ECD, KDELR1, CTTNBP2, ZNF774, UFM1, BTAF1, ABCC13, CAMK2G, IER2, ARID2, ZNF750, GLIPR1L2, CD22, IL31, KIF13A, ACOT12, TRPM8, CASP9, SLC35F3, DLG2, GFI1, ALOX12B, ZSCAN16,
KRT1, LIN7A, LRRC9, LZTFL1, ULK4, ADSS1, STRN3, SBF2, SULT1C4, DCLRE1A, LZIC, SERPINA5, ZNF396, ATP2A2, AOX1, PPP2R1A, TRAK1, KDR, KLF5, LIG4, DNAH3, SPATA9, ETFB, OR6F1, TMEM92,
EFNB2, SNRPN, RBM23, PAPPA, UEVLD, NEBL, ANKRD10, XPA, ANGPTL5, LAMA3, BCL10, SEC16B, L2HGDH, SPTAN1, NAP1L5, ACMSD, ADGRL2, SMPD3, LAMA4, HEATR4, GSPT2, PENK, GUCA1B, FAM3B, DOK5,
PIP5K1B, ST6GALNAC2, PDE3A, PCDH20, UNC13B, DKK1, ZNF365, ZFP36L1, INSIG2, FOXP2, ZNF177, SLITRK6, KCNMA1, SNTB1, CDC20B, MMRN2, VSX2, TSPYL4, ECE1, KLF3, AMMECR1, LIAS, NSMCE4A, CMKLR2, IGLV3-12,
FUT2, TIPARP, FMNL1, ZIC2, GPR27, LRCH1, ATP12A, IDE, XKR3, ARL2BP, GRAMD1B, FBXO33, GARRE1, ZFP2, CYP4F2, ARHGAP5, RPAP3, TAS2R5, LY6K, CLEC14A, TLX3, LGI1, TBX4, EHD2, BRWD3,
ABCC8, SMIM43, EFL1, IL17RE, DACH1, PRORP, CH25H, MUC20, DCDC2, ENPEP, RNF32, ATP6V1G3, TAS2R3, CD163L1, RASL11A, CCDC68, CLDN1, MYBL2, SLC4A8, ZNF460, UNC5B, GCNA, SEMA6B, IQGAP2, ZNF432,
AKR1C3, IL18, SYT1, SACK1A, SSTR2, SEMA3E, ZNF703, PDK4, WNT9A, SEMA3A, PADI2, VPS13A, CFAP70, SCEL, SERPINE1, U2AF1L4, MAFB, PNLIP, HOXB2, SLC22A2, TFPI, MAP3K5, RASGEF1A, ZNF300, NAP1L2,
SLCO1B3, HOXB6, LCOR, TGFBI, CCDC191, HSD17B14, ATF7IP2, RNF128, WDR72, DOCK3, LAMC2, PDGFD, TMC5, CDH7, TUBA4B, MPV17L, FTO, DSC3, OR1A2, TMEM45A, CLDN19, ILDR1, MYEOV, DEFB128, SLC7A8,
SLC9A2, PRIM1, GLT8D2, ADAM12, SCGB1D4, ELOVL2, PADI1, CLDN3, HSPB8, FBP1, BCAS1
